Relations of Homo sapiens GRIPAP1 in MSigDB transcription factor motif sets, through Pathway Commons

GRIPAP1 has its expression controlled by ELK1; FOXO4; IRF1; IRF8; SP1; STAT1; STAT2; TP53.